# MBD4_HepG2_hg19_1 (part 1 of 2)

Organism: Homo sapiens
Source: Harmonizome dataset ENCODE Transcription Factor Binding Site Profiles
Set type: transcription factor binding site profile
Association: gene-transcription factor binding site profile associations by binding of transcription factor near transcription start site of gene in cell line
Measurement: transcription factor DNA-binding by ChIP-seq

Genes (4901):
A2M, AAA1, AAAS, AAK1, AAMDC, AAMP, AAR2, AARS1, AARS2, AASDH, AASDHPPT, ABCA1, ABCA15P, ABCA17P, ABCA3, ABCB6, ABCC10, ABCC2, ABCC5, ABCD3, ABCD4, ABCE1, ABCG5, ABCG8, ABHD12,
ABHD13, ABHD14A, ABHD14A-ACY1, ABHD14B, ABHD17B, ABHD18, ABHD4, ABI2, ABRAXAS1, ABT1, ACAA1, ACACA, ACAD11, ACADM, ACAT2, ACBD5, ACBD6, ACD, ACIN1, ACLY, ACOT13, ACOT2, ACOT8, ACOX1, ACOX2,
ACOX3, ACP2, ACSL3, ACSL4, ACSL5, ACSS2, ACSS3, ACTMAP, ACTR1A, ACTR2, ACTR3, ACTR3C, ACTR8, ACVR2A, ACY1, ACYP2, ADAM10, ADAM15, ADAM17, ADAM28, ADAR, ADAT1, ADAT2, ADCK5, ADCY4,
ADGRF3, ADGRG3, ADGRG6, ADH4, ADH5, ADH6, ADHFE1, ADI1, ADIPOR2, ADM, ADNP, ADRM1, ADSL, ADSS2, AEBP2, AFDN, AFDN-DT, AFF1, AFF4, AFG2B, AFMID, AFP, AFTPH, AGBL3, AGBL5,
AGGF1, AGMAT, AGPAT1, AGPS, AGT, AHCTF1, AHCY, AHCYL2, AHI1, AHI1-DT, AHSA1, AHSA2P, AHSG, AIDA, AIG1, AIMP1, AIMP2, AIP, AJUBA, AK2, AK3, AKAP1, AKAP7, AKAP8L, AKIRIN2,
AKR1A1, AKR1C1, AKT1S1, AKTIP, ALCAM, ALDH3A2, ALDH4A1, ALDH7A1, ALDOC, ALG1, ALG10, ALG10B, ALG14, ALG2, ALG3, ALG5, ALG9, ALKBH2, ALKBH3, ALKBH7, ALOXE3, ALS2, AMACR, AMBP, AMD1,
AMDHD1, AMN1, AMPD2, AMT, AMZ2, AMZ2P1, ANAPC10, ANAPC2, ANAPC5, ANG, ANGEL2, ANGPTL8, ANKAR, ANKHD1, ANKHD1-EIF4EBP3, ANKLE2, ANKMY2, ANKRA2, ANKRD1, ANKRD12, ANKRD13A, ANKRD13C, ANKRD13C-DT, ANKRD13D, ANKRD17,
ANKRD24, ANKRD37, ANKRD39, ANKRD40, ANKRD46, ANKRD49, ANKRD50, ANKS1A, ANKS4B, ANKZF1, ANLN, ANO6, ANO8, ANP32E, ANXA11, ANXA4, ANXA7, AOC4P, AOX1, AP1AR, AP1B1, AP1G1, AP1G2, AP1M1, AP2B1,
AP2S1, AP3S1, AP3S2, AP4B1, AP4M1, AP4S1, AP5M1, AP5S1, APBA3, APEH, APEX1, API5, APOA1, APOA2, APOA5, APOB, APOC1, APOC1P1, APOC2, APOC3, APOE, APOF, APOH, APOL1, APOLD1,
APOM, APPBP2, APRT, APTX, AQR, ARF1, ARF4, ARFGAP1, ARFGAP2, ARFGEF2, ARFIP1, ARFRP1, ARG1, ARHGAP1, ARHGAP18, ARHGAP24, ARHGAP5, ARHGAP5-AS1, ARHGDIA, ARHGEF1, ARHGEF12, ARHGEF17, ARHGEF40, ARID1A, ARID1B,
ARID2, ARID4A, ARID4B, ARK2N, ARL1, ARL2BP, ARL4A, ARL4D, ARL5A, ARL5B, ARL6, ARL6IP1, ARL6IP6, ARL8B, ARMC1, ARMC5, ARMC6, ARMC9, ARMH3, ARPP19, ARRB1, ARRDC3, ARSB, ARSF, ARSK,
ARV1, ASAH1, ASB1, ASB16-AS1, ASB3, ASF1A, ASF1B, ASGR1, ASGR2, ASNS, ASNSD1, ASPH, ASXL1, ASXL2, ATAD1, ATAD2, ATAD2B, ATF1, ATF2, ATF4, ATF5, ATF6, ATF6B, ATF7IP2, ATG12,
ATG16L1, ATG16L2, ATG2A, ATG3, ATG4B, ATG5, ATG9A, ATIC, ATL2, ATM, ATOX1, ATP23, ATP5F1B, ATP5F1E, ATP5MC1, ATP5MC2, ATP5MC3, ATP5MF, ATP5MF-PTCD1, ATP5MG, ATP5MK, ATP5PD, ATP6V0D1, ATP6V0E1, ATP6V1A,
ATP6V1C1, ATP6V1G1, ATP6V1G2, ATP8B3, ATR, ATRAID, ATRN, ATXN1, ATXN2, ATXN2L, ATXN7L3B, AURKA, AURKAIP1, AVL9, AVPI1, AXDND1, AXIN2, AZI2, AZIN1, B3GALNT2, B3GALT1, B3GALT4, B3GALT6, B3GNT1, B3GNT2,
B3GNT9, B4GALT1, B4GALT3, B4GALT4, B9D1, BABAM2, BAG1, BAG2, BAG4, BAK1, BANF1, BANP, BARD1, BARHL1, BATF2, BAX, BAZ1A, BAZ2A, BAZ2B, BBC3, BBIP1, BBS1, BBS10, BBS5, BCAP29,
BCAS3, BCL10, BCL2L1, BCL2L11, BCL2L13, BCL2L2, BCL2L2-PABPN1, BCL6, BCL7B, BCLAF1, BCOR, BCS1L, BDH1, BDNF-AS, BECN1, BET1, BFAR, BHLHA15, BHLHE40, BIRC2, BIRC6, BKGD, BLCAP, BLOC1S1, BLOC1S1-RDH5,
BLOC1S5, BLOC1S5-TXNDC5, BLOC1S6, BLTP3A, BMPR2, BMS1, BMS1P4, BNIP1, BOD1L1, BOLA3, BOLA3-DT, BORCS7, BORCS7-ASMT, BORCS8, BORCS8-MEF2B, BPHL, BPIFB2, BPNT1, BPTF, BRCA1, BRD8, BRIP1, BRK1, BRMS1L, BROX,
BSDC1, BSG, BTAF1, BTBD10, BTBD18, BTBD19, BTD, BTG1, BUB1, BUD23, BUD31, BYSL, BZW1, BZW2, C10orf88, C11ORF48, C11orf58, C11orf65, C11orf68, C11orf71, C12orf57, C12orf60, C14orf119, C14orf93, C15orf40,
C16orf46, C16orf86, C17orf75, C18ORF21, C18orf32, C19orf25, C19orf53, C1D, C1GALT1, C1orf220, C1orf53, C1QBP, C1RL, C1RL-AS1, C20orf144, C20orf204, C20orf96, C21orf91, C2CD5, C2orf42, C2orf69, C2orf76, C3, C3orf18, C3orf38,
C4BPB, C4orf46, C5, C5orf15, C5orf22, C5orf24, C5orf34, C6orf120, C6orf52, C6orf89, C8A, C8orf44, C8orf44-SGK3, C8orf76, C8orf82, C9orf40, C9orf43, C9orf85, CA5A, CAAP1, CAB39, CABLES2, CACYBP, CADPS2, CAGE1,
CAHM, CALM1, CALM2, CALM3, CALU, CAMK2D, CAMKMT, CAMLG, CAPN10, CAPN11, CAPS2, CAPZA1, CARD8, CARD8-AS1, CARF, CASC3, CASKIN2, CASP10, CASP8, CASP8AP2, CASP9, CAST, CATIP, CATSPERD, CBFA2T2,
CBFB, CBLL1, CBLN3, CBX1, CBX2, CBX3, CBX5, CBY3, CCAR2, CCDC107, CCDC117, CCDC12, CCDC121, CCDC124, CCDC134, CCDC137, CCDC138, CCDC142, CCDC148, CCDC15, CCDC150, CCDC163, CCDC174, CCDC180, CCDC183,
CCDC191, CCDC24, CCDC25, CCDC34, CCDC38, CCDC43, CCDC47, CCDC51, CCDC57, CCDC59, CCDC6, CCDC77, CCDC83, CCDC85B, CCDC86, CCDC88A, CCDC9, CCDC90B, CCDC97, CCL16, CCM2, CCNB1, CCNC, CCND1, CCND3,
CCNE2, CCNG1, CCNG2, CCNI, CCNJ, CCNK, CCNL1, CCNL2, CCNT1, CCNT2, CCNYL1, CCT2, CCT4, CCT7, CD164, CD2AP, CD2BP2, CD320, CD46, CD55, CD68, CDC26, CDC34, CDC37L1, CDC42EP1,
CDC42EP4, CDC5L, CDC6, CDC73, CDCA4, CDCA7, CDH24, CDIP1, CDIPT, CDK1, CDK10, CDK12, CDK13, CDK19, CDK4, CDK5RAP1, CDK5RAP2, CDK5RAP3, CDK6, CDK7, CDKL3, CDKL4, CDKN1A, CDKN2AIP, CDS2,
CDV3, CEACAM1, CEBPB, CEBPE, CEBPZ, CELF1, CELSR3, CEMP1, CENPA, CENPL, CENPN, CENPO, CENPP, CENPS, CENPS-CORT, CENPT, CENPU, CENPV, CENPW, CEP120, CEP162, CEP170, CEP250, CEP43, CEP44,
CEP57, CEP57L1, CEP70, CEP78, CEP85, CEP95, CEPT1, CERS6, CES2, CETN3, CFAP20, CFAP210, CFAP36, CFAP418, CFAP53, CFAP57, CFAP61, CFAP68, CFAP97, CFDP1, CFL1P1, CFLAR, CGGBP1, CHAC2, CHAF1A,
CHCHD2, CHCHD4, CHCHD5, CHCHD7, CHD1L, CHD2, CHD8, CHD9, CHDH, CHEK1, CHGB, CHID1, CHKA, CHMP3, CHMP4A, CHMP5, CHORDC1, CHPF, CHRAC1, CHST12, CHST15, CHTF8, CHURC1, CHURC1-FNTB, CIAO1,
CIAO2A, CIAO2B, CIDECP1, CILK1, CIMAP1B, CIP2A, CIRBP, CIRBP-AS1, CIRSR, CISD1, CISD2, CISD3, CITED2, CKAP2L, CKLF, CKLF-CMTM1, CKS1B, CLASP1, CLCN2, CLCN3, CLDN12, CLDN7, CLDND1, CLEC16A, CLGN,
CLHC1, CLK1, CLNS1A, CLOCK, CLP1, CLPB, CLPTM1, CLPX, CLRN2, CLTC, CLU, CLUHP3, CLUL1, CLYBL, CMC2, CMPK1, CMSS1, CMTM3, CMTM8, CNBP, CNKSR3, CNNM3, CNOT1, CNOT11, CNOT6L,
CNOT8, CNOT9, CNP, CNPPD1, CNPY2, CNPY3, CNST, CNTD1, COA1, COA3, COA4, COA5, COA6, COASY, COBL, COBLL1, COCH, COG1, COG3, COG4, COG7, COG8, COIL, COL27A1, COL9A2,
COMMD1, COMMD2, COMMD3, COMMD3-BMI1, COMMD4, COMMD9, COMTD1, COPA, COPB1, COPB2, COPG1, COPS4, COPS5, COPS7A, COPS7B, COPS8, COPZ1, COQ10B, COQ3, COQ4, COQ5, COQ6, COQ7, COQ8A, COX11,
COX16, COX18, COX20, COX5B, COX6C, COX7A2, COX7A2L, COX7B, COX7C, COXFA4, COXFA4L2, CP, CPB2, CPNE1, CPOX, CPPED1, CPS1, CPSF1, CPSF3, CPSF4, CPSF4L, CPT2, CRADD, CRAT, CRCP,
CREB1, CREB3L4, CREBL2, CRELD1, CRIM1, CRIPT, CRK, CRKL, CRLS1, CROT, CRPPA, CRYBB2P1, CRYGC, CRYZ, CS, CSAD, CSDE1, CSE1L, CSKMT, CSNK1A1, CSNK1G3, CSNK2A1, CST3, CSTF1, CSTF3,
CTC1, CTCF, CTDNEP1, CTDSP1, CTDSPL, CTDSPL2, CTH, CTNNB1, CTNNBIP1, CTNND1, CTR9, CTSA, CTU1, CTXN1, CUEDC1, CUEDC2, CUL3, CUL4A, CUL5, CUL7, CUTA, CWC15, CWC22, CWC25, CWC27,
CWF19L1, CX3CL1, CXCL17, CXXC1, CYB561A3, CYB561D2, CYB5A, CYB5B, CYB5D1, CYB5D2, CYB5R3, CYBA, CYBC1, CYCS, CYP20A1, CYP26A1, CYP27A1, CYP3A43, CYP4V2, CYP51A1, CYP7A1, CYP8B1, CYREN, CYSRT1, CYTH1,
D2HGDH, DAB2, DAD1, DAGLA, DAGLB, DALRD3, DANCR, DARS1, DARS2, DBF4, DBF4B, DBI, DBNDD1, DBNL, DBP, DBT, DCAF10, DCAF11, DCAF12, DCAF13, DCAF16, DCAF17, DCAF6, DCAF7, DCAF8,
DCAKD, DCBLD1, DCDC1, DCLRE1A, DCLRE1B, DCLRE1C, DCP1A, DCP1B, DCP2, DCPH1, DCPS, DCTN1, DCTN4, DCTN5, DCTPP1, DCUN1D3, DCXR, DDAH2, DDI2, DDIAS, DDIT3, DDIT4, DDRGK1, DDX1, DDX11L2,
DDX18, DDX19A, DDX19B, DDX20, DDX21, DDX27, DDX28, DDX39A, DDX39B, DDX3X, DDX41, DDX42, DDX46, DDX47, DDX5, DDX50, DDX55, DDX56, DDX60L, DECR1, DECR2, DEDD, DEF6, DEMA1, DENND4A,
DENND6A, DENR, DEPP1, DEPTOR, DESI1, DFFA, DGAT1, DGCR8, DGKI, DGUOK, DHCR24, DHFR, DHFR2, DHODH, DHPS, DHRS1, DHRS11, DHRS3, DHRS4, DHRS4-AS1, DHRS4L1, DHX33, DHX38, DHX8, DIABLO,
DIAPH1, DIDO1, DIMT1, DIP2A, DIPK2A, DIS3L2, DISC1, DKK1, DLAT, DLEU1, DLK2, DLX2, DMAC2, DMAP1, DMTF1, DMXL1, DNAAF10, DNAAF11, DNAAF19, DNAAF2, DNAH10, DNAI4, DNAJA2, DNAJA3, DNAJB1,
DNAJB12, DNAJB14, DNAJB2, DNAJB3P, DNAJB4, DNAJB9, DNAJC14, DNAJC16, DNAJC19, DNAJC2, DNAJC22, DNAJC24, DNAJC25, DNAJC25-GNG10, DNAJC27, DNAJC27-AS1, DNAJC30, DNAJC7, DNAJC8, DNAJC9, DNAJC9-AS1, DNM2, DNPEP, DNPH1, DNTTIP2,
DOCK7, DONSON, DOP1A, DOT1L, DPAGT1, DPH5, DPH7, DPM1, DPP3, DPP4, DPP8, DPP9, DPY19L4, DPY30, DQX1, DRAM2, DRAP1, DRC4, DRC7, DRC8, DRG1, DRG2, DROSHA, DSN1, DSP,
DSTN, DSTYK, DTD2, DTL, DTWD1, DTYMK, DUS1L, DUS2, DUS3L, DUSP1, DUSP11, DUSP14, DUSP16, DUSP19, DUSP28, DUSP6, DUSP7, DVL2, DXO, DYNC1I2, DYNC2I1, DYNC2I2, DYNC2LI1, DYNLL1, DYNLRB1,
DYNLRB2, DYNLT1, DYNLT2, DYNLT4, DZIP3, E2F3, E2F6, EAF1, EAPP, EARS2, EBAG9, EBF4, EBNA1BP2, EBPL, ECD, ECE2, ECH1, ECHDC1, ECHDC2, ECI2, EDC4, EDEM1, EDEM2, EDRF1, EEA1,
EED, EEF1A1, EEF1AKMT3, EEF1B2, EEF1G, EEF2, EEF2K, EEFSEC, EFCAB13, EFCAB7, EFL1, EFNA1, EFTUD2, EGLN1, EGLN2, EGLN3, EGOT, EHBP1L1, EHHADH, EIF1, EIF1AD, EIF1B, EIF2A, EIF2AK1, EIF2AK3,
EIF2B1, EIF2B3, EIF2B4, EIF2B5, EIF2D, EIF2S2, EIF2S3, EIF3A, EIF3B, EIF3D, EIF3E, EIF3F, EIF4A1, EIF4A2, EIF4A3, EIF4B, EIF4E, EIF4E2, EIF4EBP3, EIF4G2, EIF5A, EIF5B, EIF6, EIPR1, ELAVL3,
ELF1, ELF3, ELK4, ELL, ELMOD2, ELMOD3, ELOC, ELOF1, ELOVL5, ELOVL6, ELP2, ELP3, ELP5, EMC2, EMC3, EMC4, EMC9, EME1, EME2, EMG1, EML4, ENC1, ENKD1, ENKUR, ENO1,
ENO1-AS1, ENOPH1, ENPP3, ENTPD2, ENY2, EP300, EP400P1, EPAS1, EPB41L2, EPB41L4A-AS1, EPB41L4B, EPB41L5, EPC1, EPC2, EPCIP-AS1, EPHB4, EPHX2, EPM2A, EPM2AIP1, EPOP, EPRS1, EPS8, EPS8L2, EPS8L3, ERBB2,
ERBB3, ERC1, ERCC1, ERCC2, ERCC4, ERCC5, ERCC6L2, ERCC6L2-AS1, ERGIC1, ERH, ERI1, ERI2, ERLEC1, ERMARD, ERMP1, ERRFI1, ERV3-1, ESCO1, ESCO2, ESD, ESF1, ESRP2, ESRRA, ESS2, ESYT1,
ETAA1, ETFB, ETFDH, ETV4, ETV6, EVA1A, EXD2, EXOC2, EXOC3L4, EXOC5, EXOC7, EXOC8, EXOSC2, EXOSC3, EXOSC4, EXOSC6, EXOSC8, EXOSC9, EZH1, F10, F11, F2, F5, FAAP20, FABP1,
FADS1, FAF1, FAHD1, FAHD2A, FAM111A, FAM117B, FAM133B, FAM135A, FAM149B1, FAM151B, FAM161A, FAM161B, FAM162A, FAM168B, FAM169A, FAM174A, FAM177A1, FAM186A, FAM216A, FAM220A, FAM227B, FAM43B, FAM53C, FAM76A, FAM76B,
FAM89B, FAM8A1, FAN1, FANCA, FANCC, FANCD2, FANCL, FANCM, FARP2, FARS2, FARSB, FASTK, FASTKD1, FASTKD2, FASTKD4, FASTKD5, FAXDC2, FBF1, FBXL12, FBXL15, FBXL17, FBXL18, FBXL19-AS1, FBXL20, FBXL8,
FBXL9P, FBXO11, FBXO17, FBXO30, FBXO31, FBXO33, FBXO36, FBXO38, FBXO4, FBXO42, FBXO45, FBXO5, FBXO8, FBXO9, FBXW2, FBXW7, FBXW8, FBXW9, FCHO2, FCHSD2, FCSK, FDFT1, FDX2, FDXACB1, FDXR,
FEM1A, FEM1B, FERMT1, FGA, FGD6, FGFBP3, FGFR4, FGG, FGL1, FIGLA, FIGN, FIRRM, FIS1, FKBP10, FKBP14, FKBP1A, FKBP1A-SDCBP2, FKBP2, FKBP3, FKBP7, FLJ13224, FLJ21408, FLJ36777, FLJ37035, FLJ37201,
FLJ42351, FMC1, FMNL2, FMO5, FN1, FN3KRP, FNBP4, FNDC3B, FNDC4, FNIP1, FNTA, FNTB, FOS, FOSB, FOSL2, FOXA1, FOXA2, FOXA3, FOXJ3, FOXK2, FOXN2, FOXP4, FOXQ1, FRA10AC1, FRG1,
FRG1BP, FRK, FRS3, FST, FTCDNL1, FTL, FTO, FTSJ3, FUBP1, FUCA2, FUS, FUT2BP, FUT5, FXN, FXYD1, FYB2, FZD4, FZD5, G2E3, G3BP1, G3BP2, G6PC1, G6PC3, GAB2, GABARAP,
GABPB1, GABPB1-IT1, GADD45A, GADD45B, GALK1, GALM, GALNT4, GALT, GAMT, GANC, GAPDH, GAR1, GARS1, GAS5, GATAD2B, GATB, GATD3, GBE1, GCA, GCAT, GCC2, GCFC2, GCH1, GCHFR, GCKR,
GCLC, GCN1, GCSH, GDF15, GDF9, GDI2, GEMIN6, GEMIN7, GFM1, GFOD2, GFPT1, GGA1, GGA2, GGA3, GGCX, GGPS1, GHDC, GID8, GIGYF2, GIN1, GINS1, GINS3, GK, GLB1L, GLG1,
GLI1, GLO1, GLOD4, GLRX, GLS, GLT8D1, GLTPD2, GLUD1, GLUL, GM2A, GMCL1, GMDS, GMEB2, GMFB, GMNN, GMPPA, GMPR2, GNA13, GNAL, GNB1L, GNB2, GNG4, GNG5, GNL3, GNPDA2,
GOLGA3, GOLGA4, GOLGA5, GOLIM4, GOLPH3, GOLPH3L, GOLT1B, GOPC, GORASP2, GOSR1, GOSR2, GOT1, GOT2, GPALPP1, GPATCH11, GPATCH2, GPATCH3, GPATCH8, GPBP1L1, GPC6, GPER1, GPHN, GPN1, GPN3, GPR108,
GPR155, GPR156, GPR160, GPR35, GPRC5C, GPT, GPT2, GPX1, GPX4, GRAMD2A, GRB2, GRB7, GREB1, GRPEL2, GSDMB, GSDMD, GSE1, GSK3A, GSK3B, GSPT1, GSR, GSS, GSTA4, GSTCD, GSTO1,
GTF2A1, GTF2B, GTF2H1, GTF2H3, GTF2H5, GTF2IRD1, GTF3C2, GTF3C3, GTF3C5, GTF3C6, GTPBP10, GTPBP2, GTPBP3, GTPBP8, GUCD1, GUSB, GUSBP4, H1-0, H1-10, H1-10-AS1, H1-2, H1-4, H2AC15, H2AC17, H2AC20,
H2AC21, H2AC4, H2AC6, H2AC7, H2AC8, H2AX, H2AZ1, H2AZ2, H2BC15, H2BC17, H2BC21, H2BC3, H2BC4, H2BC5, H2BC7, H2BC8, H2BC9, H3-3B, H3C10, H3C2, H3C3, H3C4, H3C6, H3C7, H4C12,
H4C16, H4C2, H4C3, H4C4, H4C5, H4C8, H6PD, HAAO, HACD2, HACD3, HACL1, HADHA, HADHB, HAGH, HAL, HAT1, HAUS4, HAUS6, HAUS8, HAX1, HBP1, HBQ1, HBS1L, HCFC1R1, HCG11,
HCG18, HCG25, HCRT, HDAC1, HDAC2, HDAC4, HDAC5, HDDC2, HDIP1, HDLBP, HEATR5A, HEATR5B, HEBP2, HECTD1, HECTD3, HECTD4, HELQ, HELZ, HEMK1, HEPACAM, HERPUD1, HERPUD2, HES1, HES4, HEXA,
HEXA-AS1, HEXIM1, HEXIM2, HFE, HGD, HIBADH, HIBCH, HIF1AN, HIGD1A, HIGD2A, HILPDA, HINT1, HINT2, HINT3, HIPK1, HIRA, HIRIP3, HIVEP1, HIVEP2, HLCS, HLF, HLTF, HM13, HMBOX1, HMG20A,
HMGA2, HMGB2, HMGCL, HMGCR, HMGCS1, HMGN4, HMGXB3, HMMR, HMOX2, HNF1A, HNF4A, HNRNPA1, HNRNPA1L2, HNRNPA1P10, HNRNPA2B1, HNRNPA3, HNRNPC, HNRNPD, HNRNPDL, HNRNPF, HNRNPH1, HNRNPH3, HNRNPK, HNRNPL, HNRNPLL,
HNRNPU, HNRNPUL1, HNRNPUL2, HNRNPUL2-BSCL2, HOMEZ, HOOK2, HOXD1, HPCAL1, HPD, HPN, HPS3, HPS5, HROB, HS1BP3, HS2ST1, HS3ST3B1, HSD17B11, HSD17B4, HSD3B7, HSF2, HSP90AB1, HSPA1L, HSPA4, HSPA4L, HSPA5,
HSPA6, HSPA8, HSPA9, HSPBAP1, HSPD1, HSPE1, HSPE1-MOB4, HUS1, HYAL3, HYCC2, IARS1, IBTK, ICAM1, ICE1, ICE2, ID1, ID2, IDH1, IDH3B, IDI1, IDUA, IER2, IER3, IER5, IFI35,
IFNGR1, IFRD2, IFT172, IFT38, IFT46, IFT52, IFT70A, IFT70B, IFT80, IFTAP, IGF2BP1, IGF2BP3, IGFALS, IGSF23, IK, IL11RA, IL17RB, IL17RE, IL1RAP, IL27, IL4I1, IL6ST, ILF2, ILF3, IMMT,
IMP3, IMP4, IMPDH2, INCA1, ING1, ING4, ING5, INHA, INHBE, INKA2, INO80B, INO80B-WBP1, INO80C, INO80D, INO80E, INPP1, INPP5D, INSIG2, INSM2, INTS12, INTS14, INTS2, INTS4, INTS5, INTS7,
INTS8, INTS9, IPMK, IPO13, IPO4, IPO7, IQCK, IQGAP2, IRF2, IRF2BP1, IRF2BP2, IRF2BPL, IRF9, IRGQ, ISG20, ISOC1, ISOC2, IST1, ISY1, ISY1-RAB43, ITCH, ITFG2, ITGA1, ITGAE, ITGAV,
ITGB1BP1, ITGB3BP, ITIH2, ITIH3, ITPA, ITPR1, ITPRID2, IVNS1ABP, IWS1, JADE1, JAG1, JARID2, JMJD4, JPT1, JPX, JRK, JTB, JUN, JUND, KAAG1, KANSL1L, KANSL2, KANSL3, KARS1, KAT5,
KAT6A, KAT7, KAT8, KATNA1, KATNB1, KBTBD3, KBTBD4, KBTBD6, KBTBD7, KCNG3, KCTD10, KCTD18, KCTD2, KCTD20, KCTD21, KCTD5, KCTD7, KDM1A, KDM3A, KDM3B, KDM4A, KDM4B, KDM4C, KDM4D, KDM5A,
KDM5D, KDM7A, KDM8, KDSR, KHDC4, KHK, KHNYN, KIAA0319L, KIAA0513, KIAA0586, KIAA0753, KIAA1586, KICS2, KIF11, KIF13A, KIF16B, KIF18B, KIF1C, KIF20A, KIF20B, KIF21A, KIF22, KIF2C, KIF3B, KIF9,
KIFBP, KIFC3, KLB, KLC4, KLF6, KLF7, KLHDC10, KLHDC2, KLHL11, KLHL12, KLHL18, KLHL20, KLHL21, KLHL27, KLHL28, KLHL5, KLKB1, KLLN, KMT2E, KMT5A, KMT5B, KNL1, KNOP1, KNTC1, KPNA2,
KPNA4, KPNA5, KPNA6, KPNA7, KPNB1, KRABD5, KRCC1, KRR1, KRT18, KRT8, KRTAP3-1, KRTAP5-7, KRTCAP2, KYAT1, KYNU, LAG3, LAMA5, LAMTOR2, LAMTOR5, LANCL1, LAP3, LAPTM4A, LAPTM4B, LARP1B, LARP4,
LARP7, LARS1, LASP1, LATS1, LBR, LBX2, LCA5, LCAT, LCK, LCLAT1, LCMT1, LCMT2, LDAH, LDHA, LDHD, LDLR, LEAP2, LEMD2, LEMD3, LENG8, LEO1, LEPR, LEPROT, LETM1, LETMD1,
LGALS3BP, LGALS8, LGALS8-AS1, LGI4, LGR5, LIAS, LIG4, LIME1, LIMS1, LIN28B, LIN54, LIN7A, LIN7C, LINC00239, LINC00242, LINC00261, LINC00273, LINC00313, LINC00324, LINC00526, LINC00574, LINC00612, LINC00652, LINC00862, LINC01011,
LINC01465, LINC01547, LINC02875, LIPT1, LLPH, LMCD1, LMNB1, LNP1, LNPEP, LOC100128164, LOC100128361, LOC100129046, LOC100129361, LOC100129518, LOC100130451, LOC100130691, LOC100131496, LOC100131691, LOC100132352, LOC100132356, LOC100270804, LOC100286922, LOC100287944, LOC100288842, LOC100288846,
LOC100289230, LOC100289361, LOC100289495, LOC100289511, LOC100289561, LOC100379224, LOC100422737, LOC100499194, LOC100499484, LOC100505549, LOC100505782, LOC100506071, LOC100506083, LOC100506207, LOC100506368, LOC100506548, LOC100506746, LOC100507053, LOC100507140, LOC100507217, LOC100507250, LOC100507373, LOC100507557, LOC100630918, LOC100630923,
LOC100652770, LOC113230, LOC145783, LOC145837, LOC148413, LOC150776, LOC256880, LOC286059, LOC286190, LOC339803, LOC344967, LOC374443, LOC391322, LOC400548, LOC440600, LOC643339, LOC643770, LOC644656, LOC646626, LOC646903, LOC648987, LOC652276, LOC728175, LOC728613, LOC728730,
LOC730101, LOC730668, LOC81691, LOC93622, LONP1, LONP2, LPIN1, LPIN3, LPXN, LRIF1, LRP1, LRP10, LRP6, LRPPRC, LRR1, LRRC1, LRRC37A3, LRRC41, LRRC46, LRRC59, LRRC61, LRRC8A, LRSAM1, LSG1, LSM1,
LSM5, LTA4H, LTAP1, LTV1, LUC7L2, LUC7L3, LURAP1L, LYPLAL1, LYRM1, LYRM2, LYRM4, LYRM7, LYSMD1, LYZ, LZTS3, M6PR, MAD2L1, MAD2L1BP, MADD, MAGOHB, MAIP1, MAK16, MALAT1, MALSU1, MAML1,
MAMSTR, MAN1A1, MAN2A1, MAN2C1, MANBAL, MANEA, MANSC1, MAP1LC3B, MAP2K3, MAP2K6, MAP2K7, MAP3K11, MAP3K12, MAP3K14, MAP3K4, MAP3K7, MAP4K3, MAP4K4, MAPDA, MAPK13, MAPK14, MAPK1IP1L, MAPK3, MAPK7, MAPKAPK5,
MAPKAPK5-AS1, MAPKBP1, MAPRE1, MARCHF7, MARCHF8, MARCKS, MARF1, MARS2, MASTL, MAT1A, MAT2A, MATCAP1, MATCAP2, MATR3, MAU2, MAVS, MAZ, MBD1, MBD5, MBD6, MBIP, MBL2, MBLAC1, MBLAC2, MBNL2,
MBTD1, MC1R, MCCC1, MCCC2, MCCD1, MCEE, MCL1, MCM10, MCM3, MCM4, MCM7, MCM8, MCOLN1, MCRIP1, MDC1, MDH1, MDH1B, MDH2, MDK, MDM2, MDM4, MDN1, MDP1, MED11, MED16,
MED17, MED18, MED20, MED22, MED23, MED24, MED25, MED28, MED4, MED7, MEGF8, MEIS1, MELTF, MEMO1, MEPCE, MERTK, MEST, MET, METAP1, METAP1D, METAP2, METTL1, METTL15, METTL17, METTL18,
METTL21A, METTL25, METTL2A, METTL3, METTL5, METTL6, METTL8, METTL9, MEX3C, MFAP3L, MFN1, MFSD1, MFSD11, MFSD8, MGAT2, MGAT4A, MGC72080, MGME1, MGRN1, MGST2, MGST3, MIA2, MIDEAS, MIDN, MIEN1,
MIER1, MIF, MINDY1, MIPOL1, MIR1185-1, MIR1224, MIR1227, MIR1229, MIR1281, MIR1292, MIR1304, MIR143, MIR145, MIR146B, MIR153-1, MIR1538, MIR1539, MIR17, MIR17HG, MIR181A2HG, MIR18A, MIR1908, MIR191, MIR1915, MIR1915HG,
MIR194-2, MIR19A, MIR19B1, MIR20A, MIR21, MIR2392, MIR26B, MIR300, MIR3124, MIR3128, MIR3142, MIR3148, MIR3150B, MIR3175, MIR3178, MIR3188, MIR3189, MIR3190, MIR3191, MIR3193, MIR320A, MIR320C1, MIR3615, MIR3648-1, MIR3651,
MIR3655, MIR3678, MIR3682, MIR3687-1, MIR375, MIR376A1, MIR376A2, MIR376B, MIR376C, MIR3912, MIR3913-1, MIR3913-2, MIR3936HG, MIR425, MIR4258, MIR4317, MIR4426, MIR4429, MIR4434, MIR4437, MIR4449, MIR4453, MIR4453HG, MIR4470, MIR4505,
MIR4519, MIR4521, MIR4638, MIR4645, MIR4647, MIR4651, MIR4690, MIR4707, MIR4716, MIR4727, MIR4729, MIR4734, MIR4738, MIR4756, MIR4757, MIR4775, MIR4781, MIR4784, MIR483, MIR484, MIR549A, MIR612, MIR618, MIR629, MIR632,
MIR636, MIR638, MIR639, MIR654, MIR663A, MIR7-3, MIR7-3HG, MIR760, MIR933, MIRLET7I, MIS18A, MIS18BP1, MISO1, MITD1, MIX23, MKKS, MKRN2, MLF2, MLH1, MLKL, MLLT10, MLLT6, MLX, MLXIPL, MMAA,
MMAB, MMACHC, MMADHC, MMD, MMP11, MMP15, MMS19, MNAT1, MOB4, MOCOS, MOCS3, MOGAT1, MOGAT2, MOGAT3, MORC2, MORF4L1, MOV10, MPC1, MPC2, MPDU1, MPHOSPH10, MPHOSPH6, MPLKIP, MPND, MPV17,
MRE11, MRFAP1, MRGBP, MRM1, MRM3, MRNIP, MROH8, MRPL1, MRPL10, MRPL11, MRPL12, MRPL13, MRPL15, MRPL16, MRPL17, MRPL18, MRPL19, MRPL2, MRPL20, MRPL22, MRPL23-AS1, MRPL24, MRPL27, MRPL3, MRPL30,
MRPL32, MRPL33, MRPL35, MRPL36, MRPL38, MRPL39, MRPL4, MRPL40, MRPL42, MRPL43, MRPL44, MRPL46, MRPL47, MRPL48, MRPL50, MRPL51, MRPL52, MRPL53, MRPL54, MRPL55, MRPL58, MRPS10, MRPS11, MRPS14, MRPS15
